Organism: Homo sapiens
Source: Harmonizome dataset HMDB Metabolites of Enzymes
Set type: metabolite
Association: protein-metabolite associations by manual literature curation
Measurement: association by literature curation

Genes (34):
APOA1 APOA4 APOA5 APOB APOC3 APOE CD36 CEL CES1 CETP CPT1A CPT1B CPT2 DGAT1 DGAT2 LIPA LIPC LIPE LIPF LIPG LPL MGLL MOGAT1 MOGAT2 MOGAT3
MTTP P4HB PLB1 PNLIP PNLIPRP1 PNLIPRP2 PNPLA3 PNPLA4 SLC27A1

Gene list: TG(18:0/22:5(4Z,7Z,10Z,13Z,16Z)/22:2(13Z,16Z))
Link: http://www.hmdb.ca/metabolites/HMDB45279
